Organism: Canis lupus familiaris
Source: Gene Ontology annotations
Aspect: cellular component
Evidence codes: IBA biological aspect of ancestor; IEA electronic annotation

Genes annotated directly (1):
- TAF1B: part of, IBA; IEA

Genes annotated directly: part of, IEA (4):
- A0A8I3N9U0
- TBP (TATA-box binding protein)
- TAF1A
- A0A8I3S4R9

GO term: RNA polymerase transcription factor SL1 complex
A RNA polymerase I-specific transcription factor complex that contains the TATA-box-binding protein (TBP) and at least three TBP-associated factors including proteins known in mammals as TAFI110, TAFI63 and TAFI48.
Identifier: GO:0005668
Synonyms: selectivity factor SL1 complex; TIF-IB
Parent terms: is a RNA polymerase I transcription regulator complex
